glucose metabolic process
Homo sapiens, Harmonizome dataset GO Biological Process Annotations 2025

The chemical reactions and pathways involving glucose, the aldohexose gluco-hexose. D-glucose is dextrorotatory and is sometimes known as dextrose; it is an important source of energy for living organisms and is found free as well as combined in homo- and hetero-oligosaccharides and polysaccharides. (Gene Ontology, GO_0006006)

Link: http://amigo.geneontology.org/amigo/term/GO:0006006
Set type: biological process
Association: gene-biological process associations from curated gene annotations
Measurement: association by literature curation

Genes (58):
- TFAP2B (transcription factor AP-2 beta)
- SLC39A14 (solute carrier family 39 member 14)
- PFKFB1 (6-phosphofructo-2-kinase/fructose-2,6-biphosphatase 1)
- ATF4 (activating transcription factor 4)
- CRTC2 (CREB regulated transcription coactivator 2)
- ENO1 (enolase 1)
- BRS3 (bombesin receptor subtype 3)
- APOD (apolipoprotein D)
- PGAM4 (phosphoglycerate mutase family member 4)
- HKDC1 (hexokinase domain containing 1)
- GDPGP1 (GDP-D-glucose phosphorylase 1)
- UBL4A (ubiquitin like 4A)
- GAA (alpha glucosidase)
- PGAM2 (phosphoglycerate mutase 2)
- PCNX4 (pecanex 4)
- DCXR (dicarbonyl and L-xylulose reductase)
- PPARGC1A (PPARG coactivator 1 alpha)
- TKTL1 (transketolase like 1)
- OMA1 (OMA1 zinc metallopeptidase)
- PDPK1 (3-phosphoinositide dependent protein kinase 1)
- PDK2 (pyruvate dehydrogenase kinase 2)
- RBP4 (retinol binding protein 4)
- G6PC2 (glucose-6-phosphatase catalytic subunit 2)
- H6PD (hexose-6-phosphate dehydrogenase/glucose 1-dehydrogenase)
- ENO3 (enolase 3)
- PGM1 (phosphoglucomutase 1)
- LRP5 (LDL receptor related protein 5)
- G6PC1 (glucose-6-phosphatase catalytic subunit 1)
- KCNJ11 (potassium inwardly rectifying channel subfamily J member 11)
- FBN1 (fibrillin 1)
- G6PC3 (glucose-6-phosphatase catalytic subunit 3)
- SLC37A4 (solute carrier family 37 member 4)
- TPI1 (triosephosphate isomerase 1)
- PCK2 (phosphoenolpyruvate carboxykinase 2, mitochondrial)
- CRY1 (cryptochrome circadian regulator 1)
- TAC4 (tachykinin precursor 4)
- FBP1 (fructose-bisphosphatase 1)
- MAP4K2 (mitogen-activated protein kinase kinase kinase kinase 2)
- ADIPOQ (adiponectin, C1Q and collagen domain containing)
- HOOK2 (hook microtubule tethering protein 2)
- GHRL (ghrelin and obestatin prepropeptide)
- PROC (protein C, inactivator of coagulation factors Va and VIIIa)
- GNPDA1 (glucosamine-6-phosphate deaminase 1)
- SORD (sorbitol dehydrogenase)
- PER2 (period circadian regulator 2)
- HECTD4 (HECT domain E3 ubiquitin protein ligase 4)
- SLC25A10 (solute carrier family 25 member 10)
- ENO2 (enolase 2)
- HOOK3 (hook microtubule tethering protein 3)
- GALM (galactose mutarotase)
- PPARD (peroxisome proliferator activated receptor delta)
- BRAT1 (BRCA1 associated ATM activator 1)
- PGK1 (phosphoglycerate kinase 1)
- IRS2 (insulin receptor substrate 2)
- OAS1 (2'-5'-oligoadenylate synthetase 1)
- PCK1 (phosphoenolpyruvate carboxykinase 1)
- PGK2 (phosphoglycerate kinase 2)
- ADPGK (ADP dependent glucokinase)
